# heparan sulfate proteoglycan biosynthetic process (GO:0015012)

Organism: Caenorhabditis elegans
Source: WormEnrichr library GO Biological Process AutoRIF Predicted zscore
Set type: genes predicted for the term from their co-expression with genes already linked to it

Genes (200):
aat-3, afd-1, agr-1, ajm-1, alg-1, apa-2, arrd-4, atf-6, atg-2, B0228.6, baz-2, bed-2, bet-1, bet-2, C05D9.7, C05E11.3, C06B8.7, C16H3.3, C33D9.5, C52B9.8, cam-1, cbp-1, cdc-25.2, cdh-3, cdh-4,
cdh-9, ced-11, ceh-20, cfz-2, chd-3, chd-7, cht-1, chts-1, citk-1, clec-78, cls-3, cnt-2, coh-1, col-121, crb-1, cst-1, cwn-2, daf-1, daf-19, ddr-1, ddr-2, dep-1, dex-1, dgn-1, din-1,
dip-2, dlg-1, dpy-17, dpy-21, dpy-22, dpy-27, dsh-1, dys-1, ebax-1, efn-4, egl-27, egl-46, elks-1, epg-7, epi-1, eya-1, F10G8.8, F14B4.1, F20C5.6, F33E2.5, F39C12.1, F46H5.4, F47G4.4, F52G3.1, F53B3.5,
fbxc-51, flcn-1, fln-2, fmi-1, gei-4, gei-8, git-1, gogo-1, grdn-1, hbl-1, hmp-1, hmr-1, hrpr-1, hst-3.2, ifa-3, igcm-1, igcm-3, ina-1, inx-3, jac-1, jmjd-3.1, K01A2.3, K09F5.6, K10C3.4, kal-1,
lam-1, lam-2, lam-3, ldb-1, let-19, let-418, let-526, lgl-1, lin-17, lrch-1, lrk-1, lron-11, lrp-2, mab-20, madd-2, magi-1, mbk-2, mel-11, mig-10, mig-15, mig-38, miz-1, mtm-5, myrf-2, nab-1,
ncam-1, ncx-3, nlr-1, nsy-1, osg-1, pat-3, pbrm-1, pha-4, pkn-1, plx-2, pop-1, pqn-41, pqn-65, pqn-80, ptp-3, ptrn-1, pxd-1, R09E10.5, rig-1, rig-4, rpm-1, rsf-1, sam-10, sax-3, sdc-3,
sdn-1, set-16, set-19, shn-1, skr-21, sma-1, sma-9, sor-1, spat-3, spc-1, src-1, ssl-1, sup-26, sup-37, swsn-4, syd-2, syg-1, syg-2, T09B4.5, T26C12.3, tam-1, ten-1, tln-1, toca-1, tol-1,
tres-1, tsp-17, ttyh-1, unc-33, unc-40, unc-44, unc-5, unc-6, unc-70, unc-73, unc-84, vab-1, vab-15, vab-3, vav-1, W03G11.4, Y39G10AR.11, Y49A10A.2, Y64G10A.7, Y75B8A.6, zag-1, zfp-1, ZK287.1, zoo-1, ztf-6
